conversion of methionyl-tRNA to N-formyl-methionyl-tRNA
Sus scrofa, Gene Ontology annotations

The modification process that results in the conversion of methionine charged on a tRNA(fMet) to N-formyl-methionine-tRNA(fMet).

Identifier: GO:0071951
Parent terms: is a charged-tRNA amino acid modification
Aspect: biological process
Evidence codes: IBA biological aspect of ancestor; IEA electronic annotation

Genes annotated directly (1):
- MTFMT (mitochondrial methionyl-tRNA formyltransferase): involved in, IEA; IBA
